ATP6AP1
Homo sapiens, Harmonizome dataset Pathway Commons Protein-Protein Interactions

ATPase, H+ transporting, lysosomal accessory protein 1. This gene encodes a component of a multisubunit enzyme that mediates acidification of eukaryotic intracellular organelles. Vacuolar ATPase (V-ATPase) is comprised of a cytosolic V1 (site of the ATP catalytic site) and a transmembrane V0 domain. V-ATPase dependent organelle acidification is necessary for such intracellular processes as protein sorting, zymogen activation, and receptor-mediated endocytosis. The encoded protein of this gene may assist in the V-ATPase-mediated acidification of neuroendocrine secretory granules. This protein may also play a role in early development. [provided by RefSeq, Aug 2013] (NCBI Entrez Gene Database, 537)

Link: http://www.ncbi.nlm.nih.gov/gene/537
Set type: interacting protein
Association: protein-protein associations from low-throughput or high-throughput protein-protein interaction data
Measurement: association by data aggregation

Genes (121):
A2M, ACP2, ADGRE5, ADNP, ANG, APMAP, ASAH1, ATP1B3, ATP6AP2, ATP6V1C1, BSG, BTD, BTN2A1, CALML5, CD109, CD276, CD36, CD44, CLN5, CLPTM1, CLU, COL5A1, COLGALT1, CRTAP, CTSD,
DNASE2, DPP7, DSG1, ECE1, EMC1, ERO1A, EYS, FBN1, FBXO6, FKBP10, FKBP9, FOLR1, GAA, GBA1, GLMP, GNS, GUSB, HBA2, HEXA, HNRNPAB, HNRNPU, HSPA13, HYOU1, IGF2R, ITGA3,
ITGA5, ITGAV, ITGB1, L1CAM, LAMA5, LAMC1, LAMP1, LAMP2, LEMD2, LGALS3BP, LNPEP, M6PR, MAN2B1, MARCKS, NCEH1, NCSTN, NOMO1, NPC1, NR1I2, NUCLEOLIN, NUP210, P3H1, P4HA1, P4HTM, PCYOX1,
PGAM5, PIGR, PIGS, PIGT, PLA2G15, PLOD1, PLOD2, PLOD3, PLXNB2, PODXL2, POFUT4, PPT1, PSAP, S100A7, SCARB1, SCARB2, SEL1L, SERPINA1, SETD3, SGSH, SIAE, SLC25A3, SLC3A2, SSR1, STOM,
STT3A, STT3B, SUMF1, SUN2, SYVN1, TFRC, TMX3, TPBG, TPP1, TREML2, TSPEAR, TUBA1A, TUBA1C, TUBA3C, TUBA3E, TUBB, TUBB4A, TXNDC15, UBC, VMA21, VPS37C
